Organism: Homo sapiens
Source: miEAA, GO Annotations mature

microRNAs (1):
- hsa-miR-1-3p

microRNA set: positive regulation of heart rate (GO:0010460)
